Organism: Homo sapiens
Source: GenCC gene-disease validity submissions

Genes (1):
- SLC25A4 (solute carrier family 25 member 4): moderate (autosomal dominant, Ambry Genetics); strong (autosomal dominant, Labcorp Genetics (formerly Invitae)) PMID:9207786 PMID:10364542; strong (autosomal dominant, PanelApp Australia) PMID:28823815 PMID:29654543

Disease: progressive external ophthalmoplegia with mitochondrial DNA deletions, autosomal dominant 2
Identifier: MONDO:0012238
